Organism: Homo sapiens
Source: Gene Ontology annotations
Aspect: cellular component
Evidence codes: IBA biological aspect of ancestor; IDA direct assay

Genes annotated directly (4):
- CNTFR: part of, IDA PMID:11294841; IDA PMID:12643274; IDA PMID:36930708; IBA
- IL6R (interleukin 6 receptor): part of, IDA PMID:12643274
- IL6ST (interleukin 6 cytokine family signal transducer): part of, IDA PMID:12707266; IDA PMID:36930708
- LIFR (LIF receptor subunit alpha): part of, IDA PMID:36930708

GO term: ciliary neurotrophic factor receptor complex
A protein complex that acts as a receptor for the cytokine ciliary neurotrophic factor (CNTF). In humans the receptor complex is a hexamer composed of two molecules each of CNTF and CNTFR and one molecule each of gp130 and LIFR.
Identifier: GO:0070110
Parent terms: is a plasma membrane signaling receptor complex
